Organism: Mus musculus
Source: Rat Genome Database disease ontology annotations
Evidence codes: IEP expression pattern; ISO sequence orthology

Genes annotated directly (18):
- Naxd (NAD(P)HX dehydratase): ISO from ClinVar PMID:25741868
- Ulk1 (unc-51 like kinase 1): treatment, ISO PMID:25732242
- Il1rn (interleukin 1 receptor antagonist): ISO from CTD PMID:20844880
- Gstt1 (glutathione S-transferase, theta 1): treatment, ISO PMID:20303013
- Tff3 (trefoil factor 3, intestinal): ISO from CTD PMID:19636011
- Elane (elastase, neutrophil expressed): ISO PMID:9823937
- Csf2 (colony stimulating factor 2 (granulocyte-macrophage)): ISO from CTD PMID:8120554
- Dpyd (dihydropyrimidine dehydrogenase): ISO from ClinVar PMID:18600544
- Muc4 (mucin 4): ISO PMID:18998135
- Tgfa (transforming growth factor alpha): ISO from CTD PMID:18803016
- Il10 (interleukin 10): ISO from CTD PMID:20881642
- Mki67 (antigen identified by monoclonal antibody Ki 67): ISO PMID:21846355
- Mthfr (methylenetetrahydrofolate reductase): ISO from CTD PMID:17488658
- Nos2 (nitric oxide synthase 2, inducible): ISO PMID:21846355
- Pcna (proliferating cell nuclear antigen): ISO PMID:21080177
- Csf3 (colony stimulating factor 3 (granulocyte)): ISO from CTD PMID:17047649
- Muc2 (mucin 2): ISO PMID:18998135
- Il1b (interleukin 1 beta): ISO from CTD PMID:20844880; ISO PMID:22984629 | treatment, IEP PMID:30987265

Disease: mucositis
A gastrointestinal system disease that is characterized by painful inflammation and ulceration of the mucous membranes lining the digestive tract.
Identifier: DOID:0080178
Synonyms: mucositides
Parent terms: is a gastroenteritis; is a mouth disease
